Gene list: peroxisomal membrane
Species: Homo sapiens
Database: Harmonizome dataset GO Cellular Component Annotations 2015
Description: The lipid bilayer surrounding a peroxisome. (Gene Ontology, GO_0005778)
Link: http://amigo.geneontology.org/amigo/term/GO:0005778
Set type: cellular component

Genes (49):
- ABCD1 (ATP binding cassette subfamily D member 1)
- ABCD2 (ATP binding cassette subfamily D member 2)
- ABCD3 (ATP binding cassette subfamily D member 3)
- ABCD4 (ATP binding cassette subfamily D member 4)
- ACBD5 (acyl-CoA binding domain containing 5)
- ACOX1 (acyl-CoA oxidase 1)
- ACSL1 (acyl-CoA synthetase long chain family member 1)
- ACSL3 (acyl-CoA synthetase long chain family member 3)
- ACSL4 (acyl-CoA synthetase long chain family member 4)
- ACSL6 (acyl-CoA synthetase long chain family member 6)
- AGPS (alkylglycerone phosphate synthase)
- ATAD1 (ATPase family AAA domain containing 1)
- CAT (catalase)
- DAO (D-amino acid oxidase)
- DECR2 (2,4-dienoyl-CoA reductase 2)
- DHRS4 (dehydrogenase/reductase 4)
- FAR1 (fatty acyl-CoA reductase 1)
- FAR2 (fatty acyl-CoA reductase 2)
- FNDC5 (fibronectin type III domain containing 5)
- GNPAT (glyceronephosphate O-acyltransferase)
- HMGCR (3-hydroxy-3-methylglutaryl-CoA reductase)
- HSD17B4 (hydroxysteroid 17-beta dehydrogenase 4)
- IMPDH2 (inosine monophosphate dehydrogenase 2)
- MAP2K2 (mitogen-activated protein kinase kinase 2)
- MAVS (mitochondrial antiviral signaling protein)
- MGST1 (microsomal glutathione S-transferase 1)
- MPV17L (MPV17 mitochondrial inner membrane protein like)
- PECR (peroxisomal trans-2-enoyl-CoA reductase)
- PEX1 (peroxisomal biogenesis factor 1)
- PEX11A (peroxisomal biogenesis factor 11 alpha)
- PEX11B (peroxisomal biogenesis factor 11 beta)
- PEX12 (peroxisomal biogenesis factor 12)
- PEX13 (peroxisomal biogenesis factor 13)
- PEX14 (peroxisomal biogenesis factor 14)
- PEX16 (peroxisomal biogenesis factor 16)
- PEX19 (peroxisomal biogenesis factor 19)
- PEX2 (peroxisomal biogenesis factor 2)
- PEX3 (peroxisomal biogenesis factor 3)
- PEX5 (peroxisomal biogenesis factor 5)
- PEX5L (peroxisomal biogenesis factor 5 like)
- PEX6 (peroxisomal biogenesis factor 6)
- PNPLA8 (patatin like domain 8, phospholipase A2)
- PXMP2 (peroxisomal membrane protein 2)
- PXMP4 (peroxisomal membrane protein 4)
- RAB8B (RAB8B, member RAS oncogene family)
- SLC25A17 (solute carrier family 25 member 17)
- SLC27A2 (solute carrier family 27 member 2)
- TMEM35A (transmembrane protein 35A)
- TTC1 (tetratricopeptide repeat domain 1)
